# GO0007032 endosome organization

Organism: Mus musculus
Source: miEAA, miRWalk GO mature

microRNAs (6):
mmu-miR-181a-5p, mmu-miR-24-3p, mmu-miR-7b-5p, mmu-miR-30e-5p, mmu-miR-324-3p, mmu-miR-26a-5p
